# Beemer-Langer syndrome

Organism: Homo sapiens
Source: Rat Genome Database disease ontology annotations
Evidence codes: IAGP association of genotype and phenotype

A syndrome that results in multiple congenital anomalies, including hydrops fetalis, facial and visceral abnormalities, short ribs, and short limbs without polydactyly.

Genes annotated directly (5):
- DYNC2H1 (dynein cytoplasmic 2 heavy chain 1): IAGP from ClinVar PMID:25741868
- TTC21B (tetratricopeptide repeat domain 21B): IAGP from ClinVar; IAGP from ClinVar PMID:18327258
- WDR19 (WD repeat domain 19): IAGP from ClinVar; IAGP from ClinVar PMID:16199547
- EVC2 (EvC ciliary complex subunit 2): IAGP from ClinVar PMID:17024374; IAGP from ClinVar PMID:25741868
- NEK1 (NIMA related kinase 1): IAGP from ClinVar PMID:25741868

Identifier: DOID:9249
Synonyms: short rib-polydactyly syndrome, Beemer type; short rib-polydactyly syndrome, type 4; short rib-polydactyly syndrome, type IV; short rib syndrome, Beemer type; short-rib thoracic dysplasia 12; SRPS IV
Parent terms: is a asphyxiating thoracic dystrophy; is a syndrome
